Montelukast
Homo sapiens, Harmonizome dataset DrugBank Drug Targets

An aliphatic sulfide that has formula C35H36ClNO3S. (Chemical Entities of Biological Interest Ontology, CHEBI_50730)

Link: http://www.drugbank.ca/drugs/DB00471
Set type: drug
Association: protein-drug associations by manual literature curation
Measurement: association by literature curation

Genes (7):
ALOX5, CYP2A6, CYP2C8, CYP2C9, CYSLTR1, PTGS1, SLCO2B1
